Organism: Homo sapiens
Source: ChEA3 tissue library, skin
Content: genes co-expressed with the factor in samples of this tissue

Co-expressed genes (300):
RP11-71C5.2, EFCAB9, VN1R107P, ASS1P2, RP11-347C12.12, CIMAP1C, RAF1P1, ATP5MKP1, ZNF441, RP11-4M23.7, OR2A42, CLDN22, TAS2R18P, AC004945.1, AP000641.1, RP11-96C23.11, RP11-752G15.4, IVD, AC010150.1, CHST12, SPIN3, RP11-689J19.1, RP11-274J15.2, GOLGA8O, LCORL,
RP13-104F24.3, AC254995.1, ZBTB8B, CASS4, KRTAP5-9, RP11-893G17.4, METTL6, RP11-158I9.1, TIAM2, SLC17A4, TPTE2, RP11-161H23.8, CTPS2, ACMSD, FRG1GP, TYW5, AC112229.1, GTF2F2, CNKSR3, ZNF345, NIBAN3, CDKL5, RP11-307A17.2, GATAD1, SSTR2,
HCAR1, HSPE1P8, CFAP107, CLOCK, SAG, C5AR2, LRRC74B, EFCAB5, GRM7, A1BG, ZNF506, ZNF766, RP11-1023L17.2, ZNF844, ZNF891, PSG1, MAS1, GALR1, HNRNPA1P54, GS1-114I9.3, USHBP1, CTCFL, RP1-76C18.1, ZNF554, IL12RB1,
HSPE1P10, AP4S1, WDR31, USP33, NPFFR1, RP11-111M22.2, KRT42P, ZNF587, KCNA7, ZNF8, CTB-167G5.6, MTND2P29, NCMAP, ZNF713, CTD-2521M24.4, C12orf60, RP11-10O17.1, RPS3AP12, MYH7B, KLHL33, PDE4C, LAT2, UBXN2A, ETF1P2, SLC35E3,
TLCD3B, RP11-286N22.8, CA5A, TMEM130, CFAP97D1, NUDT6, SEPTIN7P4, POM121L10P, RP11-169L17.3, F2RL3, TMPRSS3, ZNF774, FFAR2, NUGGC, SLC13A5, HYPK, SCIMP, ZBTB3, MCF2L2, RP11-632K20.8, GP2, SULT1C2, AC110926.4, MEFV, RP11-272J7.6,
FABP2, PTGES3L, MOGAT3, RP4-701O16.5, NOCT, RP11-382D8.5, AP3B2, PDZD7, BCL2L14, KCNB1, EFCAB11, AC005154.7, CTD-2022H16.1, PKD1L2, PLEKHD1, CTD-2554C21.2, ZNF527, CCNB3P1, SLC27A5, KCTD19, FBP2P1, CFAP92, DAPK2, RPL7AP65, ZNF556,
CTB-134H23.3, ZNF382, ACBD7, ZNF70, DACT3, TRMT10B, CTD-2311M21.2, OLA1P3, RILPL2, XKR4, RPL18AP17, CYP8B1, SPIB, KIR3DX1, PDCD6IPP2, ZNF793, GABBR2, MRPL57P6, CD33, NPAP1, FER1L5, FSD1L, ZNF26, GABRG3, FRRS1L,
KLB, ZNF383, CRX, CHRM5, AKR1B15, KIF6, MORN3, IGHV3-57, TRIM73, TLCD2, PCCA, TMEM266, CTD-2526L21.2, RP11-3J10.7, LECT2, ZNF397, CLUHP2, HAMP, NPAP1P3, KCP, LINC02210, RP11-321E2.7, LRP2BP, MTO1, COX6B2,
OR8I4P, ZNF969P, USP9YP27, RP11-56P9.8, PRH1-PRR4, SCRG1, RHEX, RP11-346I3.2, ZBP1, GPR83, ZNF19, GOLGA8R, ANKLE1, RP11-124D2.7, CYP1A2, MUSK, ZNF674, RDH16, C12orf76, MTND4LP19, CDC20B, GPM6BP3, PTCHD1, ACOT11, TCF23,
OPRD1, RP11-15G8.1, SLC26A8, COPS5, RP1-139G21.4, SCN3B, IGHV3OR16-7, CH17-262O2.2, KCNG4, CIBAR1P2, ZNF675, REXO1L4P, SPIRE2, NR5A2, OR7E94P, TPTE2P2, EML6, RP11-113D6.3, FAM124A, CNR2, XXBAC-BPG299F13.15, RP5-831C21.1, USP9YP8, SIGLEC10, IGHVII-60-1,
IZUMO2, ZNF208, MGAT4C, RP11-229P13.2, CH507-154B10.3, IGLC4, RP11-484L7.1, FAM186A, SLC11A1, ZNF483, HINFP, ZNF347, SLC36A2, PNLIPRP1, RP1L1, RP1-34L19.1, GPR37L1, RP11-551L14.4, ZNF445, HERC2P8, MRPS17P1, ZIM3, ANXA13, IFNA16, PDILT,
N4BP2L2, UPB1, ADRB3, CYP3A5, ST8SIA5, HERC2P5, OR7E97P, MTND6P1, ZNF788P, SLC25A16, NOL9, FAM47E, USP8, CTD-3051L14.14, CHST6, SV2C, RPS6KA5, RP11-321E2.12, TMEM236, ZNF157, CATSPERG, FAM227A, NEK5, HYAL4, CCDC90B

Transcription factor: ZNF426 (zinc finger protein 426)
